# NONMMUG019684

Organism: Mus musculus
Source: miEAA, NPInter mature

microRNAs (3):
mmu-miR-344d-3p mmu-miR-344e-3p mmu-miR-410-3p
